Organism: Mus musculus
Source: Gene Ontology annotations
Aspect: molecular function
Evidence codes: IBA biological aspect of ancestor; IDA direct assay; IEA electronic annotation; IPI physical interaction; ISO sequence orthology; ISS sequence or structural similarity; TAS traceable author statement

Genes annotated directly (13):
- Cdc37 (cell division cycle 37): enables, IBA; IEA; ISO
- Fkbp4 (FK506 binding protein 4): enables, IDA PMID:8341706; IEA; ISO
- Dnajc9: enables, IBA; IEA; ISO
- Stub1 (STIP1 homology and U-Box containing protein 1): enables, TAS PMID:16307917; IEA; ISO
- Dnajc6: enables, ISS
- Hsf1: enables, ISS; ISO; IEA
- Nmi (N-myc (and STAT) interactor): enables, IEA; ISO (has input Hsph1) PMID:25088258
- Pdxp (pyridoxal (pyridoxine, vitamin B6) phosphatase): enables, IEA; ISO PMID:19000834
- Faf1 (Fas-associated factor 1): enables, ISS; IEA; ISO
- Hspa1l: enables, IBA; IEA; ISO
- Hspa9: enables, IBA; ISO; IEA
- Tpr (translocated promoter region, nuclear basket protein): enables, ISS; ISO
- Bag2 (BCL2-associated athanogene 2): enables, IPI with UniProtKB:P14659 (occurs in hippocampal neuron; occurs in cerebral cortex neuron) PMID:19228967

Genes annotated directly: enables, ISO; IEA (11):
Adora1, Apaf1, Bak1, Bax, Htt, Kcnj11, Ogdh, Ppp5c, Prkd1, Pttg1, Tfam

Genes annotated directly: enables, IEA; ISO (23):
Apoa1, Apoa2, Bcor, Camkmt, Dnajb6, Dnajc7, Eef1akmt3, Etfbkmt, Fkbp5, Gpr37, Hsp90ab1, Limk1, Lman2, Mettl18, Mettl21a, Mettl21c, Mettl22, Mettl23, Pacrg, Ppid, Prkn, Spn, Zfp36

Genes annotated directly: enables, ISO (16):
Atf5, Cltc, Dlst, Eef1d, Eno1, Hdac2, Hnrnpk, Irak1, Itgam, Itgb2, Itgb2l, Mapt, Nfkb1, Nfkbia, Nr3c1, Slc18a2

Genes annotated directly: enables, IBA; ISO (4):
- Hspa1a
- Hspa8
- Tomm34 (translocase of outer mitochondrial membrane 34)
- Hspa1b

Genes annotated directly: enables, IEA (5):
Dnaja1 Dnaja2 Dnaja3 Dnaja4 Ssu2

Genes annotated directly: enables, IBA (5):
Hspa2, Hspa13, Hspa5, Hspa14, Cdc37l1

Further genes annotated to more specific terms (78):
Rps3, Unc45b, Dmp1, Unc45a, Dnajb8, Ahr, Npas2, Hdac8, Dnajb9, Tsc1, Fkbp6, Dnajc10, Iqcg, St13, Nos3, Usp19, Ern1, Dnajb1, Nup62, Creb1, Ahsa1, Slc12a2, Ago2, Gucy1b1, Chordc1,
Stip1, Cyp1a1, Tfrc, Snca, Gbp2, Telo2, Pglyrp1, Gbp2b, Cyp2b10, Bag6, Dnajb2, Nos2, Dnajc18, Ptges3l, Eif2ak3, Sgtb, Dnajc2, Kpnb1, Cdk1, Gmeb1, Arhgdia, Dnlz, Dnajc8, Erbb2, Nod2,
4930503B20Rik, Dnajb14, Cdkn1b, Ficd, Sacs, Cdk5, Tsc2, Stau2, Dnajb12, Dnajb3, Cyp2e1, Ptges3, Dnajb7, Hikeshi, Ppef2, Tsacc, Fkbp1a, Ulk1, Ttc4, Ksr1, Cyp27a1, Rnf207, Hdac6, Cd24a, Bmal1,
Hif1a, Fgf1, Mvd

GO term: heat shock protein binding
Binding to a heat shock protein, a protein synthesized or activated in response to heat shock.
Identifier: GO:0031072
Parent terms: is a protein binding
Child terms with annotated genes: Hsp70 protein binding (64); Hsp27 protein binding (1); Hsp90 protein binding (50)
